Organism: Rattus norvegicus
Source: miRecords validated targets

Validated targets (1):
- Vim (vimentin): PMID 18258830

microRNA: rno-let-7i
